# TP53 Regulates Transcription Of Genes Involved In G2 Cell Cycle Arrest R-HSA-6804114

Organism: Homo sapiens
Source: Enrichr library Reactome 2022
Set type: genes taking part in a curated pathway
Resource: https://reactome.org/download-data

Genes (18):
RBL1, RBL2, PCNA, TFDP1, TP53, TFDP2, CDC25C, BAX, EP300, CCNB1, AURKA, CDK1, CARM1, ZNF385A, GADD45A, REXO2, PRMT1, E2F4
